Organism: Caenorhabditis elegans
Source: WormBase phenotype annotations

Genes whose perturbation gives this phenotype (2):
- ale-1: (allele) WBPaper00002773
- mex-3 (Growth-regulating factor;K Homology domain-containing protein): (allele) WBPaper00002572

Phenotype: D lineage variant
The descendants of the D blastomere exhibit any variation in developmental programs compared to their counterparts in control animals.
Identifier: WBPhenotype:0000935
Parent terms: is a cell physiology phenotype; is a embryonic cell lineage variant
